# regulation of cell fate specification (GO:0042659)

Organism: Danio rerio
Source: FishEnrichr library GO Biological Process 2018
Set type: genes annotated to a Gene Ontology biological process

Genes (14):
ventx, klf2b, notch1a, ved, pou5f3, tbxta, vox, dusp6, eve1, sox32, churc1, klf2a, tbx16, zdhhc13
